Gene list: PMC10119310-41598 2023 33059 MOESM4 ESM.xlsx-KEGG-geneset-MAP2K2 MAP2K2
Species: Homo sapiens
Database: Enrichr library Rummagene kinases
Study: PMC10119310
Set type: gene sets mined from supplementary tables of open-access papers
Resource: https://rummagene.com/

Genes (103):
- SGCB (sarcoglycan beta)
- CRKL (CRK like proto-oncogene, adaptor protein)
- LDLR (low density lipoprotein receptor)
- H3-3A (H3.3 histone A)
- CMPK1 (cytidine/uridine monophosphate kinase 1)
- RDH16 (retinol dehydrogenase 16)
- COXFA4L2 (cytochrome c oxidase hypoxia associated subunit FA4L2)
- KIR2DS3 (killer cell immunoglobulin like receptor, two Ig domains and short cytoplasmic tail 3)
- KIR2DS5 (killer cell immunoglobulin like receptor, two Ig domains and short cytoplasmic tail 5)
- CDK6 (cyclin dependent kinase 6)
- CDK4 (cyclin dependent kinase 4)
- TANK (TRAF family member associated NFKB activator)
- G6PC2 (glucose-6-phosphatase catalytic subunit 2)
- LAMB1 (laminin subunit beta 1)
- FGF22 (fibroblast growth factor 22)
- NLRP1 (NLR family pyrin domain containing 1)
- FHIT (fragile histidine triad diadenosine triphosphatase)
- PLA2G2D (phospholipase A2 group IID)
- KIR2DL4 (killer cell immunoglobulin like receptor, two Ig domains and long cytoplasmic tail 4)
- KIR3DP1 (killer cell immunoglobulin like receptor, three Ig domains pseudogene 1)
- KIR3DL3 (killer cell immunoglobulin like receptor, three Ig domains and long cytoplasmic tail 3)
- CYP1B1 (cytochrome P450 family 1 subfamily B member 1)
- GAB2 (GRB2 associated binding protein 2)
- BBC3 (BCL2 binding component 3)
- BMP6 (bone morphogenetic protein 6)
- MYH7 (myosin heavy chain 7)
- KIR3DL2 (killer cell immunoglobulin like receptor, three Ig domains and long cytoplasmic tail 2)
- ITGA8 (integrin subunit alpha 8)
- ICAM2 (intercellular adhesion molecule 2)
- IRAK1 (interleukin 1 receptor associated kinase 1)
- C2 (complement C2)
- RAP1B (RAP1B, member of RAS oncogene family)
- CX3CL1 (C-X3-C motif chemokine ligand 1)
- IBSP (integrin binding sialoprotein)
- ACTN2 (actinin alpha 2)
- ARHGDIA (Rho GDP dissociation inhibitor alpha)
- CCNB1 (cyclin B1)
- GNG7 (G protein subunit gamma 7)
- ADCY6 (adenylate cyclase 6)
- BUB3 (BUB3 mitotic checkpoint protein)
- PLA2G4E (phospholipase A2 group IVE)
- ATP6V0C (ATPase H+ transporting V0 subunit c)
- RPS2 (ribosomal protein S2)
- RAC2 (Rac family small GTPase 2)
- KIR2DS2 (killer cell immunoglobulin like receptor, two Ig domains and short cytoplasmic tail 2)
- KIR2DL2 (killer cell immunoglobulin like receptor, two Ig domains and long cytoplasmic tail 2)
- MYH7B (myosin heavy chain 7B)
- MET (MET proto-oncogene, receptor tyrosine kinase)
- SOS2 (SOS Ras/Rho guanine nucleotide exchange factor 2)
- H3-5 (H3.5 histone)
- ADCY5 (adenylate cyclase 5)
- IL1R1 (interleukin 1 receptor type 1)
- CYP2A7 (cytochrome P450 family 2 subfamily A member 7)
- GIT1 (GIT ArfGAP 1)
- KIR2DS1 (killer cell immunoglobulin like receptor, two Ig domains and short cytoplasmic tail 1)
- PIM1 (Pim-1 proto-oncogene, serine/threonine kinase)
- PIK3R3 (phosphoinositide-3-kinase regulatory subunit 3)
- PLK1 (polo like kinase 1)
- CBLB (Cbl proto-oncogene B)
- VEGFD (vascular endothelial growth factor D)
- SMAD9 (SMAD family member 9)
- PXMP2 (peroxisomal membrane protein 2)
- PLCE1 (phospholipase C epsilon 1)
- IRF7 (interferon regulatory factor 7)
- OCLN (occludin)
- RBX1 (ring-box 1)
- DLAT (dihydrolipoamide S-acetyltransferase)
- CDC5L (cell division cycle 5 like)
- CYP2A6 (cytochrome P450 family 2 subfamily A member 6)
- CTSD (cathepsin D)
- GAB4 (GRB2 associated binding protein family member 4)
- CD5 (CD5 molecule)
- KIR2DL5A (killer cell immunoglobulin like receptor, two Ig domains and long cytoplasmic tail 5A)
- FGD1 (FYVE, RhoGEF and PH domain containing 1)
- KIR2DP1 (killer cell immunoglobulin like receptor, two Ig domains pseudogene 1)
- KIR3DL1 (killer cell immunoglobulin like receptor, three Ig domains and long cytoplasmic tail 1)
- KIR2DL3 (killer cell immunoglobulin like receptor, two Ig domains and long cytoplasmic tail 3)
- CACNA2D4 (calcium voltage-gated channel auxiliary subunit alpha2delta 4)
- PIK3C2A (phosphatidylinositol-4-phosphate 3-kinase catalytic subunit type 2 alpha)
- GNAI3 (G protein subunit alpha i3)
- PDGFB (platelet derived growth factor subunit B)
- CYP2A13 (cytochrome P450 family 2 subfamily A member 13)
- KIR2DS4 (killer cell immunoglobulin like receptor, two Ig domains and short cytoplasmic tail 4 (gene/pseudogene))
- TPM3 (tropomyosin 3)
- KIR2DL5B (killer cell immunoglobulin like receptor, two Ig domains and long cytoplasmic tail 5B)
- GNA11 (G protein subunit alpha 11)
- KIR2DL1 (killer cell immunoglobulin like receptor, two Ig domains and long cytoplasmic tail 1)
- KIR3DS1 (killer cell immunoglobulin like receptor, three Ig domains and short cytoplasmic tail 1)
- ATP5MC1 (ATP synthase membrane subunit c locus 1)
- EGF (epidermal growth factor)
- FABP7 (fatty acid binding protein 7)
- MAG (myelin associated glycoprotein)
- RAP1BL (RAP1B like (pseudogene))
- PRKCB (protein kinase C beta)
- APLNR (apelin receptor)
- CSNK2B (casein kinase 2 beta)
- DCP1B (decapping mRNA 1B)
- LPCAT4 (lysophosphatidylcholine acyltransferase 4)
- CYCS (cytochrome c, somatic)
- ARAF (A-Raf proto-oncogene, serine/threonine kinase)
- GMPR (guanosine monophosphate reductase)
- PLA2G12A (phospholipase A2 group XIIA)
- ATP6V1B2 (ATPase H+ transporting V1 subunit B2)
